Organism: Xenopus tropicalis
Source: Gene Ontology annotations
Aspect: molecular function
Evidence codes: IBA biological aspect of ancestor; IEA electronic annotation

Genes annotated directly (1):
- pgghg: enables, IEA; IBA

GO term: protein-glucosylgalactosylhydroxylysine glucosidase activity
Catalysis of the reaction: H2O + protein alpha-D-glucosyl-1,2-beta-D-galactosyl-L-hydroxylysine = protein beta-D-galactosyl-L-hydroxylysine + beta-D-glucose. The enzyme specifically hydrolyzes glucose from alpha-D-glucosyl- (1->2)-beta-D-galactosyl disaccharide units that are linked to hydroxylysine residues of collagen and collagen-like proteins.
Identifier: GO:0047402
Parent terms: is a glucosidase activity; is a catalytic activity, acting on a protein
